GO term: phospholipid-translocating ATPase complex
Species: Mus musculus
Database: Gene Ontology annotations
Description: A protein complex that functions as a phospholipid-translocating P-Type ATPase.
Identifier: GO:1990531
Synonyms: aminophospholipid translocase complex; APLT complex; P4-ATPase complex; phospholipid flippase complex
Parent terms: is a transporter complex
Aspect: cellular component
Evidence codes: IEA electronic annotation; ISO sequence orthology; ISS sequence or structural similarity

Genes annotated directly (3):
- Atp8b1 (ATPase, class I, type 8B, member 1): part of, ISS; IEA; ISO
- Cdc50a (cell division cycle 50 P4-ATPase accessory subunit A): part of, ISS; IEA; ISO
- Atp8a1 (ATPase phospholipid transporting 8A1): part of, ISS; ISO

Genes annotated directly: part of, IEA; ISO (5):
Atp11b, Atp8b4, Atp10a, Cdc50b, Atp8a2

Genes annotated directly: part of, ISO (4):
- Atp10b (ATPase, class V, type 10B)
- Atp11a (ATPase, class VI, type 11A)
- Atp11c (ATPase, class VI, type 11C)
- Atp8b2 (ATPase, class I, type 8B, member 2)
